microRNA set: ERLIN1
Species: Homo sapiens
Database: miEAA, NPInter mature

microRNAs (72):
- hsa-miR-452-3p
- hsa-miR-615-3p
- hsa-miR-181d-5p
- hsa-miR-379-3p
- hsa-miR-1252-5p
- hsa-miR-32-3p
- hsa-miR-1184
- hsa-miR-5195-3p
- hsa-miR-148b-3p
- hsa-miR-148a-3p
- hsa-miR-199b-3p
- hsa-miR-145-3p
- hsa-miR-494-3p
- hsa-miR-302c-3p
- hsa-miR-34b-3p
- hsa-miR-517-5p
- hsa-miR-10b-3p
- hsa-miR-100-3p
- hsa-miR-302d-3p
- hsa-miR-655-3p
- hsa-miR-6835-3p
- hsa-miR-107
- hsa-miR-181b-5p
- hsa-miR-196b-3p
- hsa-miR-126-3p
- hsa-miR-30d-3p
- hsa-miR-545-3p
- hsa-miR-3191-3p
- hsa-miR-199a-3p
- hsa-miR-2054
- hsa-miR-2116-3p
- hsa-miR-132-3p
- hsa-miR-520f-3p
- hsa-miR-449c-3p
- hsa-miR-4264
- hsa-miR-152-3p
- hsa-miR-4262
- hsa-miR-409-3p
- hsa-miR-196a-3p
- hsa-miR-4274
- hsa-miR-1825
- hsa-miR-3189-3p
- hsa-miR-411-3p
- hsa-miR-30e-3p
- hsa-miR-103a-2-5p
- hsa-miR-142-3p
- hsa-miR-651-5p
- hsa-miR-3143
- hsa-miR-1305
- hsa-miR-30b-3p
- hsa-miR-216b-5p
- hsa-miR-302b-3p
- hsa-miR-3140-3p
- hsa-miR-1258
- hsa-miR-635
- hsa-miR-1251-5p
- hsa-miR-488-3p
- hsa-miR-33a-3p
- hsa-miR-570-3p
- hsa-miR-30a-3p
- hsa-miR-640
- hsa-miR-4257
- hsa-miR-4277
- hsa-miR-221-3p
- hsa-miR-4272
- hsa-miR-562
- hsa-miR-433-3p
- hsa-miR-518c-3p
- hsa-miR-421
- hsa-miR-4255
- hsa-miR-543
- hsa-miR-30c-1-3p
